GO term: scavenger receptor binding
Species: Macaca mulatta
Database: Gene Ontology annotations
Description: Binding to scavenger receptors, a family of proteins that are expressed on myeloid cells and are involved in the uptake of effete cellular components and foreign particles.
Identifier: GO:0005124
Parent terms: is a signaling receptor binding
Aspect: molecular function
Evidence codes: IEA electronic annotation

Genes annotated directly (2):
- GBA1 (glucosylceramidase beta 1): enables, IEA
- FPR2 (formyl peptide receptor 2): enables, IEA
